Compound: PYRIDOSTIGMINE BROMIDE
Species: Homo sapiens
Database: DSigDB
Evidence: approved drug, PubChem bioassay activity

Targets (6):
- ACHE (acetylcholinesterase (Yt blood group)): IC50 0.36 uM; IC50 40.0 uM
- AR (androgen receptor): Potency 29.8493 uM
- BCHE (butyrylcholinesterase): IC50 0.9 uM
- DNMT1 (DNA methyltransferase 1)
- ESR1 (estrogen receptor 1): Potency 26.6032 uM
- NR3C1 (nuclear receptor subfamily 3 group C member 1)
